Organism: Homo sapiens
Source: miRecords validated targets

Validated targets (1):
- IGF2R (insulin like growth factor 2 receptor): PMID 18602895

microRNA: hsa-miR-657
